Organism: Homo sapiens
Source: Harmonizome dataset GeneRIF Biological Term Annotations
Set type: biological term
Association: gene-biological term associations from literature-supported statements describing functions of genes
Measurement: association by literature curation

Genes (16):
EGFR, BRCA1, ARHGEF26, ETV6, CFTR, EGF, ECA1, SIM1, TGFBR1, ETS2, LRP8, JAK2, STIM1, RUNX1, BDNF, ERG

Gene list: excludes
